# ZFP90 (ZFP90 zinc finger protein)

Organism: Homo sapiens
Source: ChEA3 tissue library, all tissues
Content: genes co-expressed with the factor in samples of this tissue

Co-expressed genes (300):
CLCA3P DLGAP4 APPBP2 GUSBP2 POU2F2 RP11-403I13.4 SCAMP1 NUP210P3 AF011889.5 AP000641.1 STK3 ZNF512 TUBA1A JPH4 RP11-23J9.7 RPS15AP3 STRIP1 RP11-343C2.9 RALGPS1 OR2C3 RP11-382B18.5 ZFHX4 NACAD BMS1P2 ZNF518A
VPS11 DGKE WSB1 MAP2 IGHVII-30-43 CTD-2547E10.6 RP11-123K3.4 YTHDF3 RP11-248C1.3 CTC-512J12.7 ENPP7P4 CEP68 SUZ12P1 MAGED4B RP11-303G3.6 RP11-556O9.4 TTC3 TIPIN PPP1R2 FZD3 TUBB2B PARGP1 CLSTN2 ZNF677 RUFY3
BMS1P7 XX-FW81066F1.2 CASR RP5-937E21.8 AMN1 CSPG4P11 KCNH7 FAM238A SERTM2 RP11-106M3.2 ZNF853 MAP6 CSPG4P10 RPL35P6 KIF3A DEFB109D NREP AC131097.4 MORN4 SMURF2P1 SPTLC1P1 GFOD3P AC004381.8 KLHDC1 MAP1B
BMS1P3 STMN1 RP11-111F5.5 CASP8AP2 SRRD SCOC RP11-885B4.2 DPYSL5 DCC ASRGL1 FAM229B RP11-1221G12.2 RCN2 LCOR SGCB CRMP1 WFIKKN2 INA NBPF1 CEP170 ZNF10 ELAVL4 C22orf42 GSTA4 LMOD1
DPYSL4 ULK4P2 HAPSTR1 NOVA1 GDAP1L1 PIP5KL1 BMS1P4 SANBR RSF1 AC005779.2 TCP10L LHFPL6 TMEM266 RP11-537I16.2 GOLGA8M RFX3 CIBAR1 TUBB3 FAM25BP ARMCX4 ATE1OSP SLC71A3P PGBD4P3 UBE2E3 AC090774.2
KIZ KIAA0408 RBM5 OR10R2 LDC1P INHCAP ANKRD62P1 ZKSCAN1 TPTE2P2 MLLT11 AC090958.5 FXYD6 HERC2P5 TAOK1 SORBS2 CTD-3105H18.14 GNAZ GAPDHP27 CDH2 RP11-402P6.9 FNBP1L RP11-402G3.3 AC027682.1 NCAM1 TMEM35A
SRGAP3 DZANK1 TMSB15A RP11-195F19.5 TUSC3 CSPG4P5 TIA1 RP11-206L10.8 VN1R12P CSRNP3 CCDC180 HERC2P8 ZNF322 LIAT1 CADM1 PAK3 LRRC37BP1 TRO MAGED1 RP11-1023L17.1 GNG2 R3HDM2 RP11-141C7.5 LCORL ANTXRLP1
RP1-200G19.1 PRIM2 DCP1A CNTNAP2 AC010547.9 SLC35G2 RP1-172N19.1 STOX2 TCEAL7 SETBP1 IFT81 PIK3R3 FAM161B KLC1 STMN2 XKR7 PZP2P CEP164P1 CCDC184 RP11-266K4.1 RP11-1223D19.1 RP11-96C23.11 CD99P1 RP11-369J21.13 CELF6
TCTN2 IFT38 RO60 CCDC200 DPYSL2 ZP3RP CTNND2 RP11-505K9.4 FER1L5 ZFTA BEX2 CR848007.2 DNM1P51 TTC34 ZNF708 ST8SIA2 RNASE4 FAXC PCDHB2 MRPS31P5 BRD3OS DRAXIN CIMIP6 ITFG1 ATCAY
MSANTD3-TMEFF1 RP11-73B2.6 ZNF839 ZBTB45P1 AC108938.5 SDHAP1 CSNK1G1 MPPED2 ZSCAN18 RNF183 FAM236A AC011043.1 TUBA3D DEFB109A RIC3 JAKMIP2 CEP97 TMEM232 CDH8 PCBP2 RP11-141C7.2 HCG27 CXADR LINC00674 RP11-1223D19.2
ZNRF2P2 CDIPTOSP FIGNL2 DNAJB13 BEX1 TRBV11-1 KLHL9 CCDC179 MYL6B CNR1 EPHA4 MIPEPP3 RBFOX2 CDO1 TCAF1 ARHGEF9 CECR7 BTBD17 NOL4L C6orf118 RP11-17M15.2 ARMH4 MYT1L CTD-2313N18.7 ZNF382
GS1-259H13.13 FAM13C MSMO1 BMS1P1 ZNF84 ZNF292 BMS1P9 H3-3A CCDC112 UCHL1 ZFP92 MRPS31P4 DPY19L4 TEX21P TAGLN3 NFATC3 PAQR3 NBEA BNIP3P10 ZC3H6 WDR17 CXorf51B PDZK1P1 PNISR ADAM7
